MSappa
Caenorhabditis elegans, WormBase anatomy annotations

embryonic cell

Identifier: WBbt:0006717
Parent terms: is a embryonic cell

Genes expressed here (5):
- egl-18 (Putative transcription factor egl-18): WBPaper00004833
- lag-2 (Protein lag-2): WBPaper00002635
- elt-6 (Transcription factor elt-6): WBPaper00004833
- med-1 (GATA-type domain-containing protein): WBPaper00004636
- hlh-2 (Helix-loop-helix protein hlh-2): WBPaper00002826

Genes expressed here: WBPaper00040986 (29):
dpl-1 tbx-11 pha-4 lin-13 nhr-49 alr-1 dhhc-10 ceh-41 sup-37 egl-27 myrf-2 sma-9 dsl-1 saeg-2 ceh-21 pes-1 ref-2 F16B12.6 die-1 pbrm-1 C25D7.10 swsn-7 B0310.2 glp-1 gadr-1
sdz-38 hnd-1 T22C8.3 isw-1
